Organism: Drosophila melanogaster
Source: FlyBase gene groups

Members (114):
CG4613, CG18754, flz, CG11836, CG32260, CG10232, CG30091, CG30286, MP1, teq, CG32376, Sems, CG30289, snk, CG14642, CG30414, CG9737, Sp7, CG3650, CG11843, CG30375, CG10587, CG8170, CG30288, ea,
CG43742, CG8870, betaTry, CG13430, CG8299, CG6048, CG31954, CG14760, CG14780, Erasp, CG32374, ndl, Hayan, CG43110, CG31219, grass, Ser8, alphaTry, CG30025, CG11842, CG11313, CG11668, SPE, CG30083, tpr,
CG17239, CG30002, epsilonTry, CG32755, Ser7, CG6865, CG30031, CG18735, CG9372, CG30082, CG1773, CG30088, CG30087, deltaTry, CG13744, CG32270, CG10764, CG32269, CG10663, CG30371, CG4927, CG11192, CG1299, CG9733, CG16998,
CG7432, psh, CG31681, CG32277, CG33160, CG11841, thetaTry, CG9294, CG11670, spirit, CG3795, CG34290, CG16710, CG3700, CG17571, CG11037, etaTry, Sb, CG3355, CG12133, iotaTry, CG4914, CG30187, CG10405, CG33159,
CG6041, gammaTry, CG32271, Corin, Try29F, l(2)k05911, zetaTry, lambdaTry, Ser12, CG11529, Np, CG34409, CG8172, CG7829

Gene group: S1a serine proteases - trypsin-like (SP-T)
Identifier: FBgg0001078
Parent terms: subgroup of S1a serine proteases (S1AP)
